Organism: Rattus norvegicus
Source: Rat Genome Database disease ontology annotations
Evidence codes: ISO sequence orthology

Genes annotated directly (1):
- Kcnq4 (potassium voltage-gated channel subfamily Q member 4): ISO from CTD; ISO from OMIM; ISO from ClinVar PMID:10025409

Disease: autosomal dominant nonsyndromic deafness 2A
An autosomal dominant nonsyndromic deafness that is characterized by high frequency progressive hearing loss and has material basis in mutation in the KCNQ4 gene on chromosome 1p34.2.
Identifier: DOID:0110558
Synonyms: autosomal dominant deafness 2A; AUTOSOMAL DOMINANT NONSYNDROMIC HEARING LOSS 2A; DFNA2A; DFNA 2 nonsyndromic hearing loss; KCNQ4-related condition
Parent terms: is a autosomal dominant nonsyndromic deafness
